PMC4710189 F1
Homo sapiens, Enrichr library PFOCR Pathways 2023

Study: PMC4710189
Set type: genes read from a pathway figure of a published paper
Resource: https://pfocr.wikipathways.org/

Genes (10):
- MRE11 (MRE11 double strand break repair nuclease)
- DMC1 (DNA meiotic recombinase 1)
- CDC25C (cell division cycle 25C)
- RAD50 (RAD50 double strand break repair protein)
- MDC1 (mediator of DNA damage checkpoint 1)
- BRCA2 (BRCA2 DNA repair associated)
- BRCA1 (BRCA1 DNA repair associated)
- ATM (ATM serine/threonine kinase)
- ATR (ATR checkpoint kinase)
- RAD51 (RAD51 recombinase)
